GO term: MCM complex
Species: Caenorhabditis elegans
Database: Gene Ontology annotations
Description: A hexameric protein complex required for the initiation and regulation of DNA replication.
Identifier: GO:0042555
Synonyms: mini-chromosome maintenance complex
Parent terms: is a protein-containing complex
Aspect: cellular component
Evidence codes: IBA biological aspect of ancestor; IEA electronic annotation; ISS sequence or structural similarity; NAS non-traceable author statement

Genes annotated directly (6):
- mcm-3 (DNA replication licensing factor MCM3): part of, NAS PMID:21146520; IEA; IBA; ISS PMID:22249291
- mcm-2 (DNA replication licensing factor MCM2): part of, NAS PMID:21146520; IEA; IBA; ISS PMID:22249291
- mcm-5 (DNA replication licensing factor mcm-5): part of, NAS PMID:21146520; IEA; IBA
- mcm-7 (DNA replication licensing factor MCM7): part of, NAS PMID:21146520; IEA; IBA; ISS PMID:22249291
- mcm-6 (DNA replication licensing factor mcm-6): part of, NAS PMID:21146520; IEA; ISS; IBA
- mcm-4 (DNA replication licensing factor mcm-4): part of, NAS PMID:21146520; IEA; ISS; IBA
